GO term: nuclear pore inner ring
Species: Bos taurus
Database: Gene Ontology annotations
Description: A subcomplex of the nuclear pore complex (NPC) that forms the inner rings of the core scaffold, a lattice-like structure that gives the NPC its shape and strength. In S. cerevisiae, the two inner rings are each composed of Nup192p, Nup188p, Nup170p and Nup157p. In vertebrates, the two inner rings are each composed of Nup205, Nup188 and Nup155. Components are arranged in 8-fold symmetrical 'spokes' around the central transport channel. A single 'spoke', can be isolated and is sometimes referred to as the Nup170 complex.
Identifier: GO:0044611
Synonyms: Nup170 complex
Parent terms: is a nuclear protein-containing complex; part of nuclear pore
Aspect: cellular component
Evidence codes: IBA biological aspect of ancestor

Genes annotated directly (2):
- NUP205 (nucleoporin 205): part of, IBA
- NUP155 (nucleoporin 155): part of, IBA
